microRNA set: regulation of protein localization to nucleus (GO:1900180)
Species: Homo sapiens
Database: miEAA, GO Annotations indirect mature

microRNAs (78):
- hsa-miR-6731-5p
- hsa-miR-8085
- hsa-miR-4320
- hsa-miR-4525
- hsa-miR-199a-5p
- hsa-miR-4733-5p
- hsa-miR-1255b-5p
- hsa-miR-486-3p
- hsa-miR-6871-5p
- hsa-miR-297
- hsa-miR-1185-5p
- hsa-miR-4665-5p
- hsa-miR-6788-5p
- hsa-miR-2392
- hsa-miR-335-5p
- hsa-miR-567
- hsa-miR-574-3p
- hsa-miR-615-3p
- hsa-miR-4781-5p
- hsa-miR-8485
- hsa-miR-6501-3p
- hsa-miR-491-5p
- hsa-miR-3151-5p
- hsa-miR-6796-5p
- hsa-miR-595
- hsa-miR-3916
- hsa-miR-484
- hsa-miR-1292-3p
- hsa-miR-30c-1-3p
- hsa-miR-6882-3p
- hsa-miR-193b-3p
- hsa-miR-6870-5p
- hsa-miR-6721-5p
- hsa-miR-874-3p
- hsa-miR-324-5p
- hsa-miR-5010-5p
- hsa-miR-1275
- hsa-miR-324-3p
- hsa-miR-200c-3p
- hsa-miR-4723-5p
- hsa-miR-4781-3p
- hsa-miR-7108-3p
- hsa-miR-6775-5p
- hsa-miR-1255a
- hsa-miR-30c-2-3p
- hsa-miR-4313
- hsa-miR-296-5p
- hsa-miR-24-3p
- hsa-miR-200b-3p
- hsa-miR-1471
- hsa-miR-6878-5p
- hsa-miR-4472
- hsa-miR-548az-5p
- hsa-miR-3125
- hsa-miR-744-5p
- hsa-miR-6818-5p
- hsa-miR-873-5p
- hsa-miR-1913
- hsa-miR-4447
- hsa-miR-4700-5p
- hsa-miR-4302
- hsa-miR-7111-5p
- hsa-miR-625-5p
- hsa-miR-6742-5p
- hsa-miR-6887-3p
- hsa-miR-6859-5p
- hsa-miR-5187-5p
- hsa-miR-6870-3p
- hsa-miR-3679-5p
- hsa-miR-6867-5p
- hsa-miR-199b-5p
- hsa-miR-548t-5p
- hsa-miR-5090
- hsa-miR-3605-5p
- hsa-miR-5698
- hsa-miR-140-5p
- hsa-miR-147a
- hsa-miR-223-5p
